negative regulation of response to oxidative stress
Gallus gallus, Gene Ontology annotations

Any process that stops, prevents or reduces the frequency, rate or extent of response to oxidative stress.

Identifier: GO:1902883
Synonyms: down regulation of response to oxidative stress; down-regulation of response to oxidative stress; downregulation of response to oxidative stress
Parent terms: is a negative regulation of response to stimulus; is a regulation of response to oxidative stress
Regulates: negatively regulates response to oxidative stress
Aspect: biological process
Evidence codes: IEA electronic annotation

Genes annotated directly (3):
- GGT7 (gamma-glutamyltransferase 7): involved in, IEA
- RBX1 (ring-box 1): involved in, IEA
- USP25 (ubiquitin specific peptidase 25): involved in, IEA
